Organism: Mus musculus
Source: miEAA, GO Annotations indirect mature

microRNAs (1):
mmu-miR-582-5p

microRNA set: post-embryonic digestive tract morphogenesis (GO:0048621)
